Organism: Rattus norvegicus
Source: miEAA, GO Annotations indirect mature

microRNAs (1):
rno-miR-200a-3p

microRNA set: positive regulation of extracellular matrix disassembly (GO:0090091)
